# PATZ1 (POZ/BTB and AT hook containing zinc finger 1)

Organism: Homo sapiens
Source: ChEA3 tissue library, breast
Content: genes co-expressed with the factor in samples of this tissue

Co-expressed genes (300):
SYT7, PIK3C2B, EGLN2, SH2B1, AC004754.3, TJP3, KRT18P64, TFPT, RAP1GAP, ZNF629, SLC25A6, RP11-502M1.1, CTD-2302A16.2, OR51M1, RP11-388G3.1, RP4-633H17.2, POTEA, IGHV1-12, IGKV2D-23, IGLV7-35, RP11-324J13.1, GPR156, RP1-281E18.1, MESTP2, FAM90A7,
RPS21P8, REXO1L4P, RP11-468N14.5, IGHV1OR16-3, GU182357.6, IGKV2-23, MED28P5, CPLX3, OR51G1, FAM90A21P, AC009237.5, B3GNT2P1, RP5-945F2.1, KRTAP2-5P, CHEK2P5, RP11-266I3.8, MKNK2P1, RPP40P1, RP11-170L3.5, RP11-399L7.3, OR3D1P, ENPP7P14, SPA17P1, RP11-956A19.1, OR9S24P,
RPS26P35, RP11-1053O12.1, RPS27P12, RP11-96J19.1, YR211F11.2, TUBB4BP4, NPS, PYDC2, RPS5P7, SETD6P1, RP11-776A13.4, NCAPD2P1, RP11-635O16.1, GFRA2, CYP46A4P, PABPC1P13, OR4A5, CTD-2553L13.7, MAP1LC3P, RP11-56P9.5, RP11-466F5.4, RP4-591B8.3, PCDH8P1, RP11-32P22.1, HSPE1P19,
AC004987.9, CCNYL3, CFL1P2, CXorf65, AL590762.11, RP11-72M10.7, TAAR9, IGKV1D-22, AC152010.1, RP11-1217F2.19, HOXA13, RP11-216P16.7, GM2AP1, RP11-472G23.3, SMARCE1P4, PABPC1P12, OR5M5P, EFCAB8, RPL7L1P12, KB-288A10.17, AC090774.2, RP11-293G6__B.8, RP11-738O11.13, CCDC102A, IL2RG,
BOD1L2, OR12D3, RP11-210H10__A.1, RNF5P1, RP11-113C12.2, RP11-707M1.7, RP11-1007J8.1, CTSLP1, CDH22, RP11-365H23.1, KIR2DS5, SEMA6D, HMGB3P14, FOXA1, CTD-2272G21.2, IGKV1-22, RP11-1217F2.22, RPL36AP35, GLULP3, AC007312.3, KRTAP13-4, ARAF, CELA2B, RP11-496I2.4, MEMO1P4,
RD3, HMGN2P39, HOXA11, RP11-15E1.6, TMEM100, RP11-754I20.1, IMPDH1P6, RP11-107C10.1, PDLIM1P2, RP1-241P17.7, AP000351.3, RP11-735A19.3, BNIP3P36, RP11-94P14.1, AC006987.5, OR5AM1P, FOXO4, BAZ2A, OSBPL9P1, DEFB113, SFTPC, DRD5P2, OR8U3, METTL15P3, YBX2P1,
RP11-361A21.3, RPA2P3, RP11-5P18.10, GPRASP3P1, RP11-158D2.1, EFHB, EGLN3P1, RP5-1050K3.3, KCNT1, TEX36, ARL2BPP6, CCDC28A-AS1, KRT8P45, RPL35AP21, RP11-468N14.1, ZNF687, FUT7, RPSAP10, CNN2P3, RP4-777G9.1, RP11-1109M24.12, TYRO3P, MTCO3P10, SYN1, SPATA13,
MTND5P6, HS3ST5, OR4K6P, MTND4LP7, RP11-197O8.1, ESRRA, ZNF517, RP11-152F13.10, PGS1, YBX2, CASQ1, SPTLC1P4, MTND4P4, AKAP8P1, UBL4B, LRIT1, RP11-30P6.1, SPDEF, PDLIM1P3, NKX6-2, TRGVB, RP4-785G19.2, KLHL26, EIF2S2P2, CFAP77,
AC002366.3, BRME1, RP11-511I11.2, XBP1, AC128677.3, LHCGR, RP11-81A1.8, ZNF45, CNN2P2, RP11-626K17.5, RP11-493E3.1, RP11-44F14.4, BRD7P4, STARD10, ZBTB42, NPIPB1P, METTL25B, ZNF768, RP11-466F5.3, MAZ, XTBD1P1, KIR2DS1, RP11-79C23.1, SMARCE1P3, FAM174B,
OSTCP5, RP11-1217F2.21, NUP210, OSBPL7, RP11-392A14.9, CYB561, OR7E62P, WBP1, RPL7L1P9, SYNE4, IGLVIVOR22-1, RPS4XP12, FUT8, TRADD, CDX4, BORCS8P1, DTX2P1, FBP1, OR7E122P, AF186192.5, COLEC11, IFNA21, OR2T11, MTA3, TSPYL6,
LINC00328-2P, RANBP10, GTF2IP12, PCARE, AC006987.6, CNNM3, ERBB3, AC004022.8, SEMA4C, NUDT1, SLC10A6, ALOX12P2, RP11-272P10.3, AP1S2P1, CREB3L4, MTATP6P19, MARCHF3, MTCYBP29, FOLH1B, TRMT112P3, CYP2T3P, RP11-548K12.10, TSPAN15, GOLT1A, RP11-479A21.1,
RNF31, RP11-644F5.12, CTDSP1, RP11-310H4.6, AKT1, RP11-989E6.11, ZNF512B, RP11-157L3.11, TMEM205, CACFD1, ILDR1, PABPC1P8, DNPEP, GALNTL6, ARSD, NECTIN2, TSEN54, RP11-501C14.9, PPP1R37, AL590763.16, SPMIP7, FAAH, PPFIBP2, RUSF1, FAM90A10
